GO term: glucanosyltransferase activity
Species: Candida albicans SC5314
Database: Gene Ontology annotations
Description: Catalysis of the splitting and linkage of glucan molecules, resulting in glucan chain elongation.
Identifier: GO:0042123
Parent terms: is a transferase activity
Child terms with annotated genes: 1,3-beta-glucanosyltransferase activity (6)
Aspect: molecular function
Evidence codes: IDA direct assay

Genes annotated directly (3):
- BGL2 (glucan 1,3-beta-glucosidase): enables, IDA PMID:19013773
- PHR1 (Phr1p): enables, IDA PMID:10809732
- PHR2 (1,3-beta-glucanosyltransferase): enables, IDA PMID:10809732

Further genes annotated to more specific terms (3):
PGA4 PGA5 PHR3
